# N-acetylgalactosaminide beta-1,3-galactosyltransferase activity

Organism: Homo sapiens
Source: Gene Ontology annotations
Aspect: molecular function
Evidence codes: IBA biological aspect of ancestor; IDA direct assay; IEA electronic annotation; IMP mutant phenotype

Catalysis of the reaction: an N-acetyl-alpha-D-galactosaminyl derivative + UDP-alpha-D-galactose = a beta-D-galactosyl-(1->3)-N-acetyl-alpha-D-galactosaminyl derivative + UDP + H+.

Genes annotated directly (1):
- C1GALT1 (core 1 synthase, glycoprotein-N-acetylgalactosamine 3-beta-galactosyltransferase 1): enables, IDA PMID:11677243; IEA; IBA

Shown not to apply (1):
- C1GALT1C1 (C1GALT1 specific chaperone 1): enables, IMP PMID:37216524

Identifier: GO:0016263
Synonyms: glycoprotein-N-acetylgalactosamine 3-beta-galactosyltransferase activity
Parent terms: is a UDP-galactosyltransferase activity; is a beta-1,3-galactosyltransferase activity; is a catalytic activity, acting on a glycoprotein
